Organism: Mus musculus
Source: miEAA, miRPathDB WikiPathways mature

microRNAs (2):
mmu-miR-1a-3p, mmu-miR-363-3p

microRNA set: miR-1 in cardiac development
